# Ovarian Mucinous Adenocarcinoma

Organism: Homo sapiens
Source: DisGeNET, curated associations
Class: Neoplastic Process

Associated genes (31):
- DAPK3 (death associated protein kinase 3): score 0.30; UNIPROT; 0 papers
- EPHB6 (EPH receptor B6): score 0.30; UNIPROT; 0 papers
- ERBB3 (erb-b2 receptor tyrosine kinase 3): score 0.30; UNIPROT; 0 papers
- MTOR (mechanistic target of rapamycin kinase): score 0.30; UNIPROT; 0 papers
- HCK (HCK proto-oncogene, Src family tyrosine kinase): score 0.30; UNIPROT; 0 papers
- MATK (megakaryocyte-associated tyrosine kinase): score 0.30; UNIPROT; 0 papers
- MYLK (myosin light chain kinase): score 0.30; UNIPROT; 0 papers
- ROR1 (ROR family WNT receptor 1): score 0.30; UNIPROT; 0 papers
- CDK14 (cyclin dependent kinase 14): score 0.30; UNIPROT; 0 papers
- RPS6KB2 (ribosomal protein S6 kinase B2): score 0.30; UNIPROT; 0 papers
- RYK (receptor like tyrosine kinase): score 0.30; UNIPROT; 0 papers
- TTN (titin): score 0.30; UNIPROT; 0 papers
- TRRAP (transformation/transcription domain associated protein): score 0.30; UNIPROT; 0 papers
- ULK1 (unc-51 like autophagy activating kinase 1): score 0.30; UNIPROT; 0 papers
- CDKL2 (cyclin dependent kinase like 2): score 0.30; UNIPROT; 0 papers
- MAP3K14 (mitogen-activated protein kinase kinase kinase 14): score 0.30; UNIPROT; 0 papers
- LMTK1 (lemur tail kinase 1): score 0.30; UNIPROT; 0 papers
- MELK (maternal embryonic leucine zipper kinase): score 0.30; UNIPROT; 0 papers
- TNK2 (tyrosine kinase non receptor 2): score 0.30; UNIPROT; 0 papers
- SPEG (striated muscle enriched protein kinase): score 0.30; UNIPROT; 0 papers
- MAST2 (microtubule associated serine/threonine kinase 2): score 0.30; UNIPROT; 0 papers
- RPS6KC1 (ribosomal protein S6 kinase C1): score 0.30; UNIPROT; 0 papers
- NRBP1 (nuclear receptor binding protein 1): score 0.30; UNIPROT; 0 papers
- MYO3A (myosin IIIA): score 0.30; UNIPROT; 0 papers
- SNRK (SNF related kinase): score 0.30; UNIPROT; 0 papers
- WNK4 (WNK lysine deficient protein kinase 4): score 0.30; UNIPROT; 0 papers
- ALPK1 (alpha kinase 1): score 0.30; UNIPROT; 0 papers
- LRRK2 (leucine rich repeat kinase 2): score 0.30; UNIPROT; 0 papers
- NEK10 (NIMA related kinase 10): score 0.30; UNIPROT; 0 papers
- SBK1 (SH3 domain binding kinase 1): score 0.30; UNIPROT; 0 papers
- WEE2 (WEE2 oocyte meiosis inhibiting kinase): score 0.30; UNIPROT; 0 papers

UMLS: C1335167
